Organism: Homo sapiens
Source: miEAA, miRWalk GO mature

microRNAs (231):
hsa-let-7a-5p, hsa-let-7b, hsa-let-7b-5p, hsa-let-7c, hsa-let-7c-5p, hsa-let-7d-5p, hsa-let-7e-5p, hsa-let-7g-5p, hsa-miR-1-3p, hsa-miR-100-5p, hsa-miR-101-3p, hsa-miR-103a-3p, hsa-miR-106a-5p, hsa-miR-106b-3p, hsa-miR-106b-5p, hsa-miR-107, hsa-miR-10a-5p, hsa-miR-10b-5p, hsa-miR-1180-3p, hsa-miR-122-5p, hsa-miR-1226-3p, hsa-miR-1229-3p, hsa-miR-124-3p, hsa-miR-125a-5p, hsa-miR-125b-5p,
hsa-miR-126-3p, hsa-miR-1260b, hsa-miR-1268a, hsa-miR-128-3p, hsa-miR-129-5p, hsa-miR-1296-5p, hsa-miR-1297, hsa-miR-1301-3p, hsa-miR-1303, hsa-miR-1307-3p, hsa-miR-130a-3p, hsa-miR-130b-3p, hsa-miR-132-3p, hsa-miR-133b, hsa-miR-135a-5p, hsa-miR-137-3p, hsa-miR-138-5p, hsa-miR-140-5p, hsa-miR-141-3p, hsa-miR-142-3p, hsa-miR-143-3p, hsa-miR-144-3p, hsa-miR-145-5p, hsa-miR-146a-5p, hsa-miR-146b-3p,
hsa-miR-146b-5p, hsa-miR-147a, hsa-miR-148a-3p, hsa-miR-148b-3p, hsa-miR-149-3p, hsa-miR-149-5p, hsa-miR-151a-3p, hsa-miR-155-3p, hsa-miR-155-5p, hsa-miR-15a-5p, hsa-miR-15b-5p, hsa-miR-16-5p, hsa-miR-17-3p, hsa-miR-17-5p, hsa-miR-181a-5p, hsa-miR-181b-5p, hsa-miR-181c-5p, hsa-miR-181d-5p, hsa-miR-182-5p, hsa-miR-183-5p, hsa-miR-185-5p, hsa-miR-186-5p, hsa-miR-18a-3p, hsa-miR-18a-5p, hsa-miR-191-5p,
hsa-miR-192-5p, hsa-miR-193a-3p, hsa-miR-193b-3p, hsa-miR-195-5p, hsa-miR-196a-5p, hsa-miR-196b-5p, hsa-miR-197-3p, hsa-miR-198, hsa-miR-199a-5p, hsa-miR-199b-5p, hsa-miR-19a-3p, hsa-miR-19b-3p, hsa-miR-200b-3p, hsa-miR-200c-3p, hsa-miR-203a-3p, hsa-miR-204-5p, hsa-miR-205-5p, hsa-miR-20a-5p, hsa-miR-20b-5p, hsa-miR-21-5p, hsa-miR-210-3p, hsa-miR-2110, hsa-miR-214-3p, hsa-miR-215-5p, hsa-miR-216b-5p,
hsa-miR-218-5p, hsa-miR-219a-5p, hsa-miR-22-3p, hsa-miR-222-3p, hsa-miR-223-3p, hsa-miR-23a-3p, hsa-miR-23b-3p, hsa-miR-24-2-5p, hsa-miR-24-3p, hsa-miR-25-3p, hsa-miR-26a-2-3p, hsa-miR-26a-5p, hsa-miR-26b-5p, hsa-miR-27a-3p, hsa-miR-27b-3p, hsa-miR-28-5p, hsa-miR-296-3p, hsa-miR-296-5p, hsa-miR-29a-3p, hsa-miR-29b-3p, hsa-miR-29c-3p, hsa-miR-301a-3p, hsa-miR-302a-3p, hsa-miR-302b-3p, hsa-miR-302c-3p,
hsa-miR-302d-3p, hsa-miR-30a-3p, hsa-miR-30a-5p, hsa-miR-30b-3p, hsa-miR-30b-5p, hsa-miR-30c-1-3p, hsa-miR-30c-5p, hsa-miR-30d-5p, hsa-miR-30e-5p, hsa-mir-31, hsa-miR-31-5p, hsa-miR-32-5p, hsa-miR-320a-3p, hsa-miR-320b, hsa-miR-320c, hsa-miR-324-3p, hsa-miR-324-5p, hsa-miR-326, hsa-miR-328-3p, hsa-miR-330-3p, hsa-miR-330-5p, hsa-miR-331-3p, hsa-miR-335-5p, hsa-miR-337-3p, hsa-miR-339-5p,
hsa-miR-33a-5p, hsa-miR-340-5p, hsa-miR-342-3p, hsa-miR-342-5p, hsa-miR-346, hsa-miR-34a-5p, hsa-miR-34b-3p, hsa-miR-34b-5p, hsa-miR-34c-5p, hsa-miR-3620-3p, hsa-miR-365a-3p, hsa-miR-370-3p, hsa-miR-372-3p, hsa-miR-373-3p, hsa-miR-374b-5p, hsa-miR-375-3p, hsa-miR-376a-3p, hsa-miR-376a-5p, hsa-miR-376b-3p, hsa-miR-376c-3p, hsa-miR-377-3p, hsa-miR-378a-3p, hsa-miR-378a-5p, hsa-miR-383-5p, hsa-miR-412-3p,
hsa-miR-421, hsa-miR-423-3p, hsa-miR-423-5p, hsa-miR-424-5p, hsa-miR-425-3p, hsa-miR-425-5p, hsa-miR-449a, hsa-miR-449b-5p, hsa-miR-451a, hsa-miR-454-3p, hsa-miR-455-3p, hsa-miR-483-5p, hsa-miR-484, hsa-miR-500a-3p, hsa-miR-500a-5p, hsa-miR-503-5p, hsa-miR-505-3p, hsa-miR-505-5p, hsa-miR-511-5p, hsa-miR-519d-3p, hsa-miR-520b-3p, hsa-miR-520c-3p, hsa-miR-532-3p, hsa-miR-532-5p, hsa-miR-542-3p,
hsa-miR-548d-3p, hsa-miR-550a-5p, hsa-miR-559, hsa-miR-584-5p, hsa-miR-590-3p, hsa-miR-590-5p, hsa-miR-615-3p, hsa-miR-625-5p, hsa-miR-633, hsa-miR-652-3p, hsa-miR-7-5p, hsa-miR-708-5p, hsa-miR-744-5p, hsa-miR-760, hsa-miR-766-3p, hsa-miR-874-3p, hsa-miR-877-3p, hsa-miR-877-5p, hsa-miR-9-5p, hsa-miR-92a-1-5p, hsa-miR-92a-3p, hsa-miR-92b-3p, hsa-miR-93-3p, hsa-miR-93-5p, hsa-miR-940,
hsa-miR-96-5p, hsa-miR-98-5p, hsa-miR-99a-3p, hsa-miR-99a-5p, hsa-miR-99b-3p, hsa-miR-99b-5p

microRNA set: GO0006468 protein phosphorylation
